Set: CCNT2 K562 hg19
Species: Homo sapiens
Database: Enrichr library ENCODE TF ChIP-seq 2015
Set type: target genes near binding peaks of a transcription factor in ChIP experiments
Resource: http://genome.ucsc.edu/ENCODE/downloads.html

Genes (2000):
WDR77, AHSA1, CWC25, SLC35D4, TTC28-AS1, EMC3, SLC25A19, PSMB1, LYSET, COPS6, KIF18B, DNAJC30, FOXRED2, LARS2, RPRD1A, PXN, FKBP15, KHDRBS3, GUSBP4, TUBA1C, RAD9A, MESD, BICC1, GATD3, RELL1,
EXOC3, BAK1, CCT6A, DARS2, ZNF687, LRRC59, ENTPD3, BRD9, PIH1D1, CEP126, EMC7, NEU3, CARD9, RAB3D, FDX2, ZFAND2B, TAPT1, C3AR1, GTF3C3, GGCT, EBP, AIMP2, LOC152225, DCTN6, UCKL1,
KCTD18, SLC39A11, ZNF770, RPL39, SPNS1, PRDM10-DT, TSG101, LCMT1, HEBP2, TEC, CGRRF1, ZNF397, RAB3IL1, CAGE1, DISP2, MIR4492, THOP1, GAL, PRKAR2B, C1orf159, TXNDC2, TMEM260, WDR24, ACO1, GDI1,
SLC33A1, LOC646626, LRRC8B, ZNF621, CLYBL, CDKN2AIP, BLCAP, RSL1D1, API5, PBK, CNOT3, PKD2L2, SMOX, KIFC3, MRPL12, DPCD, LOC100505687, IGDCC4, LOC100129917, MRPL11, TMX1, HES5, TBX1, EXOSC5, CCDC71,
CMTM4, SDSL, UCK1, YPEL1, ENTR1, ATG14, NUFIP1, QPCTL, TIGD7, SYTL1, PRPF18, PPCDC, NEMF, KCNS3, FSD1, RASGEF1B, POLR3GL, ANKEF1, RANBP2, COPS9, MIR33B, KANK3, OR52B6, RCSD1, RFC1,
COMMD9, FUS, DUT, CCDC136, PRMT9, TUT7, TMEM138, ZNF346, CETN1, CREG1, LOC100268168, CFAP69, HGS, GCC1, SOHLH2, NARS2, DPH1, RPL29, CLK2, ROPN1L, GTF2B, PARP14, CCDC15, CFAP57, CES2,
TPP2, GTSF1, ZNF121, SRSF11, PSMC6, MAP4K4, KLF14, LINC02872, TMCC1, BRK1, COX11, NCAPH2, SMIM43, RAD51C, XRCC5, TPTEP1, ABHD4, GOLGB1, PTGER2, ALDOA, HNRNPK, UNC45A, COX7A2, THRAP3, SMDT1,
RCOR2, EHHADH, FAM111A, PSMB7, CAPZA1, SLAIN2, OTUD1, SHISA5, DMAC2, FKBP3, TMEM255B, CTDSP1, GCDH, S1PR5, FNIP2, SCN1B, ZNHIT3, ARPC2, PGP, H3C12, SCAMP4, DNAJC16, RAD51AP2, SH3GL3, BBX,
DDX46, KCNJ11, MAEA, EML5, ZFP37, DNMBP, SNX29, SNAPC3, MRPL41, CEP192, OXSR1, RABEP2, ACY1, TOMM20L, ASIC1, GLOD4, STIMATE, ZNF559-ZNF177, ABCA7, RPS10, PSMD2, PSME1, SEPTIN8, SRM, RAD23A,
POLDIP2, ASAP1, GPR83, TMEM183BP, SLC26A11, TBC1D10A, HAT1, HARS2, CARD8-AS1, BAG5, RHOT2, GINM1, IRF3, LMBRD1, ELL, COQ5, MTMR14, DACT1, AOPEP, CEND1, XRCC1, IFT22, RRM2, ZNF764, WWP1,
CAMLG, KRI1, BSPRY, LOC154092, PMS2P1, HNRNPA1L2, TRADD, TTK, SLC2A10, CFD, TET2, TMOD3, GCSH, MYBL1, LOC647979, BCL2L2-PABPN1, TYW1B, KIF14, GGT7, BLM, MAP2K2, CYCS, CENPF, CEBPA, CENPL,
GTSE1, ZNF593, LCLAT1, UNC93B1, CCDC116, SMAD1, IL20RB, ALG2, EML2, BRPF3, NAPA, PDIA4, MAPKAPK3, C15orf40, CDCA4, TIMM9, TBC1D16, MBOAT2, CALB2, ERLIN1, CHRNB4, CCDC88A, MIMS1, DUS4L, TIFA,
RCOR1, TCAIM, MAGOH, TSPAN4, COASY, KCNQ4, SIN3B, KBTBD2, TRIP6, EXOC1, TRMT10B, LOC641298, AARS2, KIF2C, CISD3, ZNF830, HNRNPR, TEPSIN, MACROD1, EIF2AK4, HEATR5B, XK, RAD51, RSRC2, MIR9-1,
LOC100507466, THEM6, RTL8C, NDUFAF1, HM13, UBASH3A, KIF5A, RALB, PSMC5, ARC, PRKCG, SPATA33, MECR, TRAPPC1, SLC25A10, P3H1, PAICS, ZNF367, SNORD32A, SBK1, BOLA3, RASL10B, PNMA8A, LOC100131094, WDR31,
TRAPPC5, FNDC1, LOC646903, SPAG5-AS1, NANP, TFE3, FAM131C, ZDHHC4, ZC2HC1A, CDC34, NUDT18, AIG1, B3GNT9, RPL30, FOXP4, HELB, TMF1, MYRF, GEM, LOC100505549, LRRC8A, STOM, CARF, MRPL37, FBXO45,
RAB11FIP2, ZEB1, MXD1, LOC100130855, RASIP1, CCDC88C, IARS1, WDR5, RUVBL1, GATB, PHF14, MBOAT4, DICER1, USP51, SLC25A24, HBD, PURA, NSUN4, ARMH4, IGSF8, DAD1, NAA10, VTRNA2-1, HJV, R3HDM1,
ARRB1, IFIT5, INIP, NRAS, BRMS1, LY96, NOD1, GFM1, SF3A3, CACNB1, MON2, NDUFB6, COMMD3, LOC100506046, TRMT61B, SRP14, TLE2, PLCXD2, PISD, SERTAD4, PSME3, HSPBP1, HBBP1, RBM11, ATP13A2,
RPS6, WNT9B, CABIN1, HMGCS1, VCF1, MIR3652, WNT9A, PDZD11, VPS11, SLC22A5, TRAPPC11, NR6A1, KYAT1, ZNF787, NUP133, LPCAT3, LRRC8E, RPL31, VSTM2A, CARMIL3, SRP72, ANKRD18DP, XTBD1, ICE2, STARD4,
TRAPPC3, MIR1208, ARHGAP4, MBD3, SIRT6, CPTP, C5orf63, B3GNT5, LOC100287036, RINT1, NABP2, TTC29, CD81, SEC11C, PTAR1, CTSH, B3GNT4, CDKL3, GPSM1, WDR55, LOC284648, NUCB2, ADGRV1, FAM76A, CD55,
ARHGAP33, SBNO2, DKC1, DPYD, SLC38A6, INPP5D, LENEP, KIAA0319, TOPBP1, GJD4, SLC30A7, CTNS, METTL21A, CCDC66, TMEM106C, UBB, SNORD29, MIR638, MAP3K3, OSTM1, C1D, KLF3, PARP16, VPS26B, NCAM2,
ANKRD13C-DT, ALG14, COLGALT1, ATXN7L2, KBTBD7, CDKN1B, PPP1R37, UNC119, TPPP3, UBE3D, MAST1, CCDC22, ADAMTS6, LOC729176, ALS2CL, ATP7A, DHRS11, RHEB, ZNF747, ARHGDIA, TMEM150A, ARMC9, C21orf91, DUS1L, ZNF513,
LRRC40, KIAA1958, CREBL2, TMEM181, TFR2, SUZ12, ANKRD45, TMEM8B, SENP5, LOC440288, PON3, POP4, MON1B, NUB1, LZTR1, MMUT, MCOLN1, NDUFAF7, ATP5F1D, PTPRE, CELSR3, NDUFA7, CCDC77, DECR2, GLYCTK,
RALGAPB, PYGB, ZNF408, ZFP82, CHCHD1, MRPL52, SCAMP5, CCDC169-SOHLH2, MRPL1, EFCAB14, PRMT5, MAN2B1, KLHL12, VPS18, HOMER3, ALDH4A1, TM9SF2, ALAS1, FRMPD1, ASH2L, TMEM39B, THUMPD2, EPHB4, CISH, LOC100506207,
MRPL27, TM7SF3, NDUFV2, FOXA3, DNM1, MGRN1, RPS21, CCNI, ZDHHC21, NSD2, IMP4, STK4, HNRNPH1, CLDN6, NHLRC4, FLJ40852, CENPW, DPAGT1, SNRPF, CPSF2, CADPS2, SHKBP1, LOC100271836, PRPF6, GGH,
MRPS34, DTWD2, TASP1, TUFT1, HAUS8, LIMS1, GPAA1, F2RL1, WRAP53, IFT122, TTC21B, SEC61A2, FAM174B, ZC3H3, ZNF496, RHNO1, ARPC5L, SART3, VPS72, CDK11B, POLE4, SNX19, PTDSS1, DIPK1A, ALAD,
CRLF3, MIR4252, PCMTD2, VAX2, RBM19, KCTD19, LRRC20, LOC100302640, CSNK1G1, NEK7, CAND2, PRDM1, SLC27A1, SIX5, MNS1, SKIC3, COPG1, ITPKC, NEDD4, ITPR3, CREB3L3, NSUN6, TMEM120B, PAQR3, UBE4B,
ATP6V1G2, MMAA, PDAP1, VCPKMT, CHCHD5, LOC728558, LIN7C, FCSK, CEP250, SFR1, EAF1, RP2, ARHGAP44, TADA2B, ZFYVE21, LOC100630923, MIR2861, PLXNA3, ISG15, MRPL10, EPC2, PNO1, HPS6, ACOT8, ZBTB21,
LOC100506866, ANKS3, HNRNPA1, FAM167A, MAP1S, MED16, MTF2, TIMMDC1, CMC4, ZCCHC7, ZNF665, CCM2, SLC25A17, ZNF321P, EMC4, PPP1R21, ZNF581, RBM34, C3orf80, MRPS31, SMIM7, DIXDC1, CYRIB, TUBB4B, ZFP14,
PBRM1, HAX1, MRPL22, DDA1, KIAA1614, LOC400236, LLGL1, EYA3, MIR4734, PPM1H, PTGR3, LOC400752, SMARCD3, TAF1B, PGGT1B, CFAP20DC, CCT5, SAFB2, NOSIP, ZDHHC16, EPOR, TTC4, RNF215, LNX1, PIGG,
PPM1M, CASTOR3P, PPFIBP1, TRAPPC2B, NOP10, NT5DC3, EIF3E, FGF13, BIN3, NQO2, FAAP24, ETV1, MZT2B, MIAT, ZNF761, MYH14, SGSM1, KLC4, CHDH, SEC62, DRD4, MAP3K21, SEC23IP, LOC100616668, RRP36,
PARK7, NCAPG, NDUFB9, SUPT5H, TOP3A, FBXO42, ZNF512, NCBP1, GALNT12, JAKMIP1, BMP1, GNAZ, MDH2, GSTM2, GFOD2, GET4, PROSER3, PRMT7, CSTF1, VPS35, TMEM147, MRPL45P2, NFASC, POLR3K, ATP5MF-PTCD1,
DYNLRB2, FKBPL, FANCD2OS, UBR4, TMEM267, MIR3189, PHF6, CBFA2T2, MIRLET7BHG, CLMB, ZNF416, SPTLC1, BCL3, ESS2, GHRL, SNAI3, RAPGEF6, MYO1D, C11orf71, SASS6, KIF20B, TBC1D22A, FNIP1, SDC1, MEGF8,
MAP3K12, ZNF552, RPL27, SPOCK1, SPEN-AS1, MSMO1, TMEM91, MARF1, ALDH2, GPR37L1, PGPEP1, DPH6, TMEM185A, MRPL39, RAB39A, CTSC, MICOS10-NBL1, NOL3, HPF1, EMC10, SREK1, FUNDC1, PIN1, PLEKHA3, SSH2,
WDR35, IL12A, TRMT61A, RPS11, GRAMD1C, UBE2Q2P1, DHX40, AAMP, H1-5, ZSCAN21, ZFP41, AKAP10, FRMD8, GFUS, LOC100289561, RGS14, GPR108, HDAC7, ZBTB49, RAD51AP1, CYP4V2, ASAH2B, PIP4P2, DCPH1, THOC5,
DCUN1D2, LOC100507589, KRIT1, PIK3AP1, SMCO1, RALGPS1, TATDN1, TUSC2, NEK2, PRELID3A, PITX3, RETREG3, CLPSL2, ELOF1, NSMF, DHRS1, RPL3, AAK1, FHOD3, ANKRD12, HLF, ITGA1, AMIGO1, DPP9, CACNA2D2,
BCDIN3D, UBE4A, ZCCHC4, TESMIN, MARVELD2, FUBP3, DYRK3, DHDDS, GNPTG, GEMIN8, GEMIN7, SAV1, SPINT1, CCDC47, HSD17B12, SLC20A1, UQCRQ, SAMD10, AP1S3, BZW2, RTN4IP1, NTAN1, CNN3, NCSTN, ZNF586,
LOC389705, EIF3I, URGCP, ZNF540, ZNF148, CENPK, PLA2G15, RTF1, USP12, DPP3, PTER, ZNF789, PRDX4, ABHD11, DLG4, RRP1, ORAI2, ERICH1, FAM120B, PM20D2, CCT6B, RPL39L, AKR1A1, ZNF107, MED23,
SKA3, ARFGAP2, FANCA, NGRN, PDE5A, BIRC3, CIBAR2, RPL22, RRN3, GBX2, FAM171B, GUSBP1, PGBD1, HID1, SWSAP1, CCDC169, EMP3, ORC5, SLC2A6, SLC35E3, PML, CXCL3, PTGES3, VPS37D, ASXL2,
CCDC40, CCT8, AKTIP, MAP2K7, ZNF101, GNG3, PFAS, SPHK1, LRRC27, CGN, SHQ1, POU4F1, ZNF248, HAUS5, STARD5, ARFRP1, ALG6, ISCU, ETHE1, TRIM68, NMRAL2P, FGFR1OP2, NR3C2, GLI4, ESCO2,
ASAP3, GON4L, OSBPL5, NCK2, COA6, SLC38A4, ZNF180, C2CD4B, STXBP5L, ANKRD13A, TREML2, FAM199X, CDCA5, ZNF23, NOS1AP, ACAD8, PTGER1, MARK1, SPMIP4, GPAT4, ZNF33B, COMMD1, ZBTB3, COX14, KANK2,
MEGF9, IFT38, ARID4B, FEZ1, CFAP58, ATRN, SNAPC1, FCHO1, MED10, SPC24, ENTREP3, CDCA7, PUSL1, SCG5, PTPRU, MMAB, EEF2KMT, WIPF2, ZNF815P, IFNAR1, NUDT17, PCGF3, ANAPC16, ERMAP, FAM219A,
CKMT2, DPM2, STIMATE-MUSTN1, MYO5B, TTLL13, LARS1, PRSS50, METTL22, ERGIC2, SOD2, RHPN1, VPS26C, MBD1, DENR, LOC100506012, LOC283922, COX6A1, LRRC75B, RBBP5, NET1, FDPS, TRIM33, WASL, SLC25A12, SEC24D,
CD2BP2, MOAP1, SRP9, DOLPP1, RPS6KA5, DCP1A, TAOK3, NDUFB10, SPATA4, RAB5C, CCDC180, SAE1, PSMB6, TSPAN17, LOC340544, TTC3, EFTUD2, USP20, ABCB10, PFKM, ZNF813, APLNR, HEYL, OXSM, PSMD6,
ZNF296, EIPR1, GTF2A2, PIP4P1, CDC27, SGSH, TOR1B, SH2B3, H2BC9, LOXL2, LOC219347, CD99P1, PLAGL2, ZNF74, C1orf220, ANO9, BUB1B, HIKESHI, IRF2BP1, COMMD6, MCM5, G6PC3, USO1, MYO5A, COG8,
NCKIPSD, ARG2, HSPA4L, WDR12, GM2A, EXOC7, DHRS12, NUP160, PFDN4, NUDCD1, SLC22A15, GINS2, IFT56, ABHD17A, ARL6IP1, FMC1, SPO11, SEC31A, USP28, BCKDK, TAF13, CEP85, AVPI1, CLASP1, ORMDL1,
NKD1, WDR37, DHX37, NCKAP1L, ZNF562, OCRL, MT2A, TRPC3, TPCN1, RGS16, RAB11FIP5, NIPAL1, WDR7, CDK5R2, HTR7, TMEM65, GON7, INO80, FERMT2, DDOST, ERICH6, SRBD1, STAG3L4, IL40, CEBPZ,
ZNF582, SCNN1G, SRPRA, PPP3CA, ATXN1L, EFNA3, LINC00482, MKLN1, SLC25A43, FLT3, RNF187, NAIF1, KCNH2, HARS1, DIDO1, INO80B, C19orf25, AGO1, MYL12B, STXBP1, STK17A, GNAO1-AS1, CDADC1, ZNF551, SLC12A7,
ERCC6L2, NUP107, BRD3, MICU3, ATE1, FAN1, PARN, LOC100289341, TAF5L, SUPT6H, ARHGAP45, COG1, RSU1, PDCL2, DHODH, CXCL2, TBC1D13, RP9, LOC338758, SCO1, EXOC8, HMG20B, ZNF224, ANXA4, ZNF25,
LZTFL1, TICRR, LOC100505826, LCA5, NCR3LG1, RGS9, VSIG10, RNFT1, DELE1, RALY, CASKIN1, HMGCR, LOC283335, EMG1, ELAPOR2, ZNF600, MAN2B2, TMEM177, LOC100132077, PLEKHA1, KIAA1586, ACBD5, SMAD9, ILF3, CYP2U1,
SAT1, ATP6V1G1, NOL10, RAB18, HSD17B7, GAA, SLU7, MSRB1, EFHC1, SNHG32, TTC7A, STK36, CBX2, NEMP2, TMEM53, EXOSC4, DRG1, LOC100132526, MIPOL1, OSBPL7, FAM162A, ODC1, TIGD4, REL, PPARD,
BRICD5, CNEP1R1, MED4, METTL6, LOC100506368, ACYP1, RPF2, RAB1A, PCOLCE2, KLHL22, UGDH, RNF115, ZNF547, CNOT1, NME1, SLC6A19, MDN1, PPDPF, E2F4, KCTD13, RHOH, CCT6A2P, NDUFV3, OPA3, RALA,
EXTL2, LOC100134713, SNF8, XPO7, RBM28, SLC16A5, FLJ37035, FIGNL1, CYB561D2, WDR33, SEPTIN7P2, FAM120A, NRN1L, LRWD1, REEP2, FAM227B, CKAP2, PMS2P3, DSG2, GAS6-DT, LOC155060, ERCC4, SLC35D2, CHLSN, FXYD4,
SEC61G, BCL2L2, INPP5B, TBL3, LINC00240, NTN3, SAR1B, GSTT1, HEPH, MRPS26, GPAM, NAGA, POLR1F, STX10, ELF1, NUMA1, ZNF546, GOLPH3, INCENP, TMEM221, CTSD, DDX55, SPICE1, NFKBIL1, DDX19A,
PLAAT5, MOK, TIGD3, PDIA3, IRAK4, WDR91, PPP4R2, CDK5RAP3, TOMM22, MIR4787, ASTE1, CCDC9B, SNX5, RBSN, BBS1, ZNF620, SERHL2, PTPDC1, TRIAP1, RAB32, DLST, DSCAML1, ATG101, LOC100292680, LEPR,
RPPH1, ZNF22-AS1, CFL1P1, FTO, PPP2R5C, DBT, PEX19, AP1M1, OGG1, TRIM23, POLR1E, PPP2R5D, CHTF18, RAB5A, TK1, ATP8A1, SEC14L1, CNNM2, TAF1C, RB1, MRTFA, PCGF6, HMGN1, THAP11, MAP2K5,
FBXO24, SCD, COA1, HMGN3, SMIM8, MICOS10, MED22, NT5C1A, CCDC68, METTL4, CIITA, FXR2, RPS16, ERCC8, PLS1, SPSB3, LOC150776, RPL9, STOX1, BOD1L1, VTA1, OTULIN, ZNF75A, KCTD6, PGAM1,
THADA, SLC19A1, TAF7, GLIPR1L2, PTGR2, CSPG4, MARCHF2, SPRYD4, MALT1, GPN3, ZMYM3, SMCO4, RIMS3, LINC03040, METTL27, RABEP1, CRTC1, PORCN, SLC7A6OS, DCAF6, LOC100131347, CTNNA2, TPT1, TNRC6A, KLC3,
ILRUN, C19orf48P, PRR29, ADAT3, RHCG, CALR3, SEZ6, DCP1B, EDC3, C1QL1, HIGD2B, MDM4, RNF34, ADIPOR2, INO80B-WBP1, TST, CBY1, LOC100128164, ITGB3BP, TBC1D25, CSNK1A1, FKTN, STAT1, TMT1A, SUMO1,
TP53INP1, NDUFB5, KCNH3, ANKZF1, VPS37C, LOC285375, KCTD12, H4C8, ACHE, GPR63, BAIAP2L1, RFX2, INTS8, TMEM68, RANBP6, DCTPP1, EIF2D, PTK2, ZNF566, GPKOW, DNAJC12, CARS2, STAT6, NOL6, NGLY1,
CYB561D1, ERVK13-1, FAM120AOS, CTTNBP2NL, LRP12, FIBP, DMAC2L, SIL1, GCN1, U2SURP, LOC641467, DDX21, SETD4, IDS, SRRT, TJAP1, ESPL1, COMMD3-BMI1, ALKBH2, GLUD2, UBL5, GATC, HOXC13, EDN1, POLR2I,
ANP32E, SETD3, SORD, POP1, ZNF707, GMCL1, PPFIA1, GEMIN4, ALOXE3, CCNQ, IRF6, CHRNA5, TOB2P1, ZNF554, TRPS1, NEK4, SUDS3, RAB15, LOC100506233, R3HCC1L, EPS15L1, LMCD1, SLC30A9, SLC44A1, SUFU,
SLC35E4, MIR4322, GOSR2, RACGAP1, IDI1, NOXA1, TRMT6, MRNIP, HADH, ALKBH3, RABEPK, PPIB, RNASE1, SELPLG, TMEM234, STAT2, SLC12A5, ZNF781, ZNF710, LOC100507501, LINC00200, H1-3, GLRX5, BHLHA15, POU6F1,
EIF3G, TRIM38, CANT1, COL6A2, BTRC, VPS53, MLXIP, LOC441601, SSH3, CFAP418, EXO5, RTRAF, ALG12, GATA2, UBTD2, NTPCR, ABCC5, NOP58, GSEC, ZDHHC3, ZNF177, MRPS16, EEF1AKMT2, TOR1A, CDKN2D,
SLC30A1, RPL24, WDR73, RBM18, ACBD7, PAQR5, SUGT1P1, CLIP3, C17orf75, NENF, HAND2, OXR1, THOC1, MBTPS1, TRAM2, SLC25A53, ZNF385A, SF3A1, ZWINT, PARPBP, SPATA20, AGFG2, PWP1, DDX10, PRKCD,
KPNA6, SEC24A, COCH, TRIM59, ADGRG7, ITM2C, PACRGL, MCM10, UBLCP1, TRIM32, EXOSC2, ATPAF1, PTPRK, TBL1XR1, C1orf21, MPI, RNU11, UEVLD, ZKSCAN1, MRPS17, GNPTAB, ZNF428, SLC26A6, RPRD1B, HADHA,
AMER1, RBMX2, GSTCD, CIB2, IP6K2, LOC100130581, AFG2A, MRGBP, RLIM, SSBP2, MICAL1, RRAGA, TFDP1, RPS6KA4, PAPSS1, CENATAC, UPF3B, ERCC6, PTPRF, COL15A1, SMARCE1, SGTA, AOX1, ZC3H10, FIBCD1,
RPL26L1, ATG7, ARFGAP1, CHCHD3, ULK4, KCNK1, MPP3, SACK1A, WASHC2A, ARL1, PLK3, SPC25, KIF17, BAX, PSRC1, WNT11, GPS2, TSLIG3A, NRM, ADTRP, UROS, SLC33A2, ZNF333, RNGTT, LOC645513,
GNPDA1, RAD18, KCNQ1OT1, EME1, CFAP36, B2M, CHMP4B, GOLIM4, GFI1B, TDRD1, ADCK5, STX18, ARMC1, PTCD2, PARL, NAB2, CNOT10, IST1, RNF4, COXFA4L3, ADH5, VEZT, CSTF3, ELF4, FCHO2,
MCEE, MIR320A, TMEM143, MRPS10, SLC27A4, ECI1, MORC1, EHBP1L1, MICAL3, TRIM14, ZNF576, AKAP17A, EIF3F, DBF4, PLSCR3, SMURF2, TMEM183A, LOC100507564, RAB36, RPS10-NUDT3, LMNB2, RCBTB1, PITRM1, BCRP2, TTC9B,
CBR1, NR2C2AP, DNAJC21, ARL4D, PTCH1, SELENOW, PRORSD1P, SKIC8, STX2, ZPR1, METTL5, CPSF4, ATP5MJ, VWA8, BRD3OS, ABAT, MRPL44, EIF2B4, CSTPP1, SMU1, WASF3, GYG2, MAST3, MCM2, ADAM17,
PARS2, FLAD1, ATG2A, POMGNT2, ZNF429, GRWD1, ZNF805, LOC100505894, SLC38A9, HILPDA, CDC50A, NMUR1, PITHD1, ZNF426, RNF121, BET1, EXO1, ZNF500, COA4, USP8, AHCYL2, TRMT10C, SELENOT, FZD2, FGF14-IT1,
CHUK, NDUFB3, TMEM259, DVL2, TGDS, ORAI3, MRPL17, SYNGR1, PRRT1, CTBS, SURF6, IREB2, ULK3, RAPH1, TRMT44, DTYMK, PWP2, PEX11G, VAC14, RSAD1, PRPF4, LOC100505648, MARCHF6, POLR2E, NME1-NME2,
GPBP1, EPN1, INKA2, NME9, PHKG2, ADA, CFAP221, PLEKHM3, HEY2, ZNF207, PFKFB2, SNORD50A, GZMM, DDX23, TFB1M, CD164, ST7L, LHFPL5, WWC2-AS2, DRC1, TRIP4, PTPRCAP, ZFYVE28, STK38, APBB1IP,
RNASEH2A, HSD17B10, NAT14, MERTK, PSMD9, GTF2H5, ST3GAL3, KIAA0319L, PRKAA1, ERLEC1, YKT6, NDUFB7, SESN3, TSPAN33, XAB2, ZP3, TRPC4AP, INTS5, PRPS1, SAMM50, MLF1, TLCD3A, LSM4, KIF4A, C7orf25,
KDELR1, FAXC, TMEM266, SLC25A46, ZNF850, CROT, LOC100507410, GOLGA7, CTTN, TTC38, IL17RC, BECN1, ARL16, MED28, LOC147804, ZNF266, ARHGEF18, TIMM17A, SLC25A16, FSIP1, CASTOR1, LRATD1, GFRA3, TSR2, HCFC2,
SMYD4, TBCEL, ANAPC4, APBB3, NISCH, IGF1, PPP2CB, SERINC1, FAM124B, NSUN2, RILPL1, CIAO2B, RPL37, SNHG20, TUBB4A, CD274, LOC100499484, ELAVL1, SMPD3, GSTK1, CCDC175, ANKS6, CDIPT, PHF12, TRIM62,
B9D1, TRPM7, TMCC2, RUNDC3A, ATP5MF, TOMM34, TMTC2, MCAM, ZNF324, SNX22, RNF113A, PPIH, KLHDC10, RRP1B, ACBD3, FAF2, RPL35A, CD207, NDUFA8, MRI1, MAPKBP1, MTCP1, FAM229B, OPLAH, UBE2D4,
B3GALNT1, PLEKHM1P1, PC, PRXL2B, ORC3, ANAPC1, DHTKD1, ITPRIPL1, POLB, SLF1, COA3, SAYSD1, EXOSC6, SLC9A7P1, NIPSNAP3B, SETX, RPP25L, BRF2, TTC27, SUGT1P3, CDK11A, BCAS4, ABRAXAS2, LOC728613, IDE,
MYDGF, PCYT1A, MAU2, LRRIQ3, ZNF589, CCDC86, MAGOHB, KICS2, KHDC4, CARD11, RPIA, FAU, DHRS4, DPH7, C11orf65, SLC45A4, ZNF548, MCUB, SLX9, NQO1, SENP1, BANP, YTHDF3, IL4I1, ZNF740,
SERTAD2, DYNC1LI2, IQGAP3, MTHFSD, KATNB1, ZDHHC7, BABAM2, SEC61A1, CGGBP1, SNN, HNRNPUL1, MCTS2, TBPL1, TSR3, FAHD2A, CIAO1, AGPS, CRYBB2P1, EPHX2, RING1, MROH6, DIS3L2, EMC2, DIRC3, PHIP
